# endocrine pancreas development

Organism: Macaca mulatta
Source: Gene Ontology annotations
Aspect: biological process
Evidence codes: IBA biological aspect of ancestor; IEA electronic annotation

The process whose specific outcome is the progression of the endocrine pancreas over time, from its formation to the mature structure. The endocrine pancreas is made up of islet cells that produce insulin, glucagon and somatostatin.

Genes annotated directly (1):
- RFX6 (regulatory factor X6): involved in, IEA; IBA

Genes annotated directly: involved in, IEA (7):
- DSG2 (desmoglein 2)
- EIF2AK3 (eukaryotic translation initiation factor 2 alpha kinase 3)
- FOXA2 (forkhead box A2)
- IL6R (interleukin 6 receptor)
- NEUROD1 (neuronal differentiation 1)
- PDX1 (pancreatic and duodenal homeobox 1)
- RFX3 (regulatory factor X3)

Further genes annotated to more specific terms (12):
- ANKRD55 (ankyrin repeat domain 55)
- ARX (aristaless related homeobox)
- BMP4 (bone morphogenetic protein 4)
- BMP5 (bone morphogenetic protein 5)
- BMP6 (bone morphogenetic protein 6)
- CDH2 (cadherin 2)
- CDK6 (cyclin dependent kinase 6)
- DLL1 (delta like canonical Notch ligand 1)
- INSM1 (INSM transcriptional repressor 1)
- MNX1 (motor neuron and pancreas homeobox 1)
- PAX4 (paired box 4)
- PAX6 (paired box 6)

Identifier: GO:0031018
Parent terms: is a animal gross anatomical part developmental process; part of pancreas development; part of endocrine system development
Child terms with annotated genes: type B pancreatic cell differentiation (14); pancreatic A cell differentiation (4); pancreatic D cell differentiation (1); pancreatic epsilon cell differentiation (1)
